# ZNF629 (zinc finger protein 629)

Organism: Homo sapiens
Source: ChEA3 tissue library, skin
Content: genes co-expressed with the factor in samples of this tissue

Co-expressed genes (300):
LLGL1, CALM3, STRN4, PRRC2A, BAG6, HIRA, USP5, ZC3H7B, KHSRP, PPP5C, TAOK2, CCAR2, CTB-50L17.10, U2AF2, SMARCB1, SPINDOC, PES1, RNF40, CARM1, CDK16, DDX54, TRIM28, EIF4G1, TMEM184B, SCAF1,
PTBP1, RANBP3, LMNB2, UPF1, MBD3, NACC1, SF3B2, CANT1, SMARCD1, PSMD3, SZRD1, MTA1, FBXL19, BCAR1, FZR1, AP3D1, ZNF777, SGTA, UBA1, HGS, NDOR1, NELFB, VARS1, TRPC4AP, SART1,
SF3A1, RANGAP1, RALY, SENP3, ZBTB12, GLYR1, ATAD3A, SF3A2, DCAF15, CNOT3, DBN1, GFER, BAHD1, BTBD2, WDR5, ATXN7L3, NEURL4, SRRT, GANAB, SND1, FKBP8, DHX37, XPO6, ACIN1, THOP1,
NMT1, HCFC1, MTA2, GTF2F1, KLC2, RBM42, PRKCSH, INPPL1, WDR6, RABL6, RBM10, CFL1, CSNK1G2, SEPTIN9, RAVER1, ARHGDIA, CPSF1, RAB35, ZNF653, MBOAT7, SMARCA4, DLST, SYMPK, SLC39A7, PPP6R1,
XAB2, SMG5, CDC37, SCYL1, SSRP1, RIC8A, TCF3, YKT6, AP2A1, FLNA, CD2BP2, RBM15B, MCM5, VCP, PRPF19, TAF6, LZTS2, KIFC1, ADD1, LRFN4, CEP131, KCTD17, HNRNPUL2-BSCL2, TMEM198, PLXNB2,
GBF1, CIZ1, INO80E, ATXN2L, GNL1, PFN1, INTS5, CD276, FAM234A, PPP2R1A, PPM1G, TAB1, ARFGAP1, SURF4, ZNF512B, UBE2J2, EEF2, EDC4, LSM14B, SLC12A4, PIK3R2, MAZ, NOMO1, RAB1B, PTOV1,
MEGF8, PTMS, MAF1, AKT1, TELO2, FPGS, PRKACA, MAST2, ZNF865, IRF2BP1, SNRPA, INTS1, CHERP, GSK3A, ZC3H18, EXOC7, GNA12, CTC-281F24.5, NCLN, HDLBP, EIF3B, PPP4C, TRAF7, FAAP100, TOMM40,
SLC4A2, MED24, FLII, ANKRD52, NLGN2, ZNF205, H2AX, POLD1, PRMT1, PELP1, STARD3, CAD, NECTIN2, RRBP1, GTF2H4, EWSR1, GNAS, E2F4, TOP3B, RAB11FIP3, MED16, GTF3C1, DAG1, DLG4, PFKL,
DDX23, CASKIN2, CIC, CMTR1, HNRNPAB, SEC61A1, BCL2L12, ELK1, GCN1, WIZ, DTX3, DHX38, TBC1D9B, PCNX3, PTPA, CLPTM1L, UBE2Z, VAC14, HDGF, REXO1, PPAN, CCDC106, CLPTM1, PLCB3, DDB1,
RP11-603B24.2, BOP1, DGKZ, LONP1, ABL1, PKN3, PEX5, LMF2, DHX30, SF1, TSSK6, RAB5C, ERGIC1, PAF1, LIG1, TAF6L, NDST1, SPATA25, FAM168B, CCHCR1, MLLT1, TUBB, PPRC1, BSG, GNA11,
RHOT2, GNAI2, SLC52A2, MAPKAPK2, CHTF8, CENPB, PPP1R9B, SAFB, MGAT4B, RECQL4, MRPS34, CALR, TSSK5P, LASP1, SELENON, GDI1, GALNT2, UBE2I, SUPT6H, PGAP6, SUPT5H, PHRF1, ATN1, DAPK3, ISY1-RAB43,
NOP9, ALYREF, CPSF7, ZMYM3, MED22, PLCG1, HNRNPUL1, PRPF8, PBX2, HSF1, B3GALT6, GTF3C5, FXR2, GPS1, VARS2, UBN1, ZNF787, PIP4K2B, GRWD1, SDF4, ACTN4, ELAC2, VPS4A, DNAJC11, ZBTB45
